Transcription factor: VDR (vitamin D receptor)
Organism: Homo sapiens
Source: ChEA3, ReMap ChIP-seq library
Content: genes near the strongest ChIP-seq peaks of the factor, merged over experiments

Putative targets (1454):
VDR, HDAC7, LINC02354, TMEM106C, NEAT1, JUNB, MIR5684, NFKBIA, PRDX2, CIRBP, HEXIM1, MIR21, ID1, DDIT4-AS1, MIR3193, DDIT4, TLCD1, NEK8, BHLHE40-AS1, CIRBP-AS1, ARHGDIA, PPP1R14B, BHLHE40, RNU6-450P, RHOF,
IRF2BPL, RNASEH2A, PLCB3, FKBP2, SNORD4B, LINC01089, SNORD42A, MIDN, MIR4530, SETD1B, SNORD4A, ZFP36, UBC, MIR5188, MALAT1, TRIM41, MIR4638, GPR137, PLEKHG2, MIR3619, HEXIM2, SNORD42B, P4HB, VEGFB, ID3,
ZBTB7B, LINC02288, MIR155, LINC02205, GABARAP, TRAF4, FAM174C, EHD1, PHF23, SDC4, RPL23A, DNAJC4, SMAD7, ELP5, MIR612, CTDNEP1, RAB34, TYMP, TRIM7, LENEP, CIMAP1B, PLCD3, TRPT1, TM7SF2, NUDT22,
ACBD4, MIR192, MIR194-2, MIR661, DVL2, RNF208, SCO2, ATP5F1D, NDOR1, TMEM203, TPRN, SACK1C, LINC00324, FLAD1, CYSRT1, ZNHIT2, MIR4258, CKS1B, SHC1, RNF224, PTPN6, MT-TY, MT-TC, MT-TN, MT-TA,
MT-TW, MT-CO1, MT-TS1, MT-TD, MT-CO2, MT-ND2, MT-TM, MT-TQ, MT-TI, MT-TK, MT-ATP8, MT-ATP6, MT-ND1, MT-TL1, MT-CO3, RNU7-1, SYS1, LINC01962, MT-TG, MT-ND3, MIR194-2HG, MT-TR, MT-ND4L, SLC34A3, C12orf57,
CRACR2B, MT-ND4, MT-RNR2, MT-TV, NFIX, PRRT2, TMEM88, SYS1-DBNDD2, KDM6B, MT-TH, MRPL49, MT-TS2, MT-RNR1, PNPLA2, MT-TL2, MIR200CHG, MT-TF, MT-ND5, MAZ, FAU, MIR200C, BAD, MIR155HG, MIR141, TNFRSF1A,
RNU6-384P, TRIM56, ABALON, RN7SL391P, CYB5D1, PAGR1, ATF4, SNORD60, CLDN7, RNU7-195P, SNHG19, BCL2L1, SEMA3B, SEMA3B-AS1, SNORA52, TRAF7, CBARP, UPK2, MT-ND6, ZFP36L1, MT-TE, BCL9L, MT-CYB, CCDC85B, SACK1C-AS1,
PIDD1, RPLP2, SERPINE1, FIBP, CAP1, EIF6, CD151, MVP, CD248, MT-TT, MT-TP, CBX4, CDC42BPG, MIRLET7A3, BTG2, SCARNA12, LINC01977, BTG2-DT, SREBF1, MIR4763, MIR6872, MIR4492, PROCA1, MIRLET7B, RPS19BP1,
AURKB, FAM89B, SNORA57, XBP1, CSKMT, ANAPC11, C11orf98, ZNRD2, ZNRD2-DT, PCBP2, CD14, SNHG11, RIN1, SNORA71E, BCL3, FRMD8, IER2, STX10, FOSL1, DLGAP1-AS2, REEP4, EHBP1L1, KCNK4, RN7SL688P, PLEC,
SNORA60, ALYREF, H3C4, H2AC7, GADD45A, UQCC3, TMCO6, H2BC7, HM13-AS1, RNU6-927P, LBX2, RNU6-487P, LBX2-AS1, ATXN1, DLGAP1-AS1, PHB2, EMG1, HR, ANXA2R, LBHD1, CTSW, PFN1, MIR6835, HMGA1, KLHDC7B,
MIR324, ENO3, H4C4, MIR33B, MIR6751, TUBB4B, INTS5, MED29, PRR7, MIR6777, PAF1, CLCF1, MIR6750, KYAT1, ABHD2, GAPDH, LRRC8A, PRR7-AS1, PRR15L, H4C2, ZSWIM6, PCGF1, MIR1908, PYGO2, LTBP3,
TRAK1, H3C2, CDKN1A, TMEM105, TSKU, STEAP2-AS1, SNORA73B, H4C5, PIEZO1, TLCD3B, SNHG17, H2AC4, SPRED2, SNORA73A, DYNLT4, PLK3, COL16A1, PANDAR, UQCRHL, BTBD19, SLC25A45, CREB3L1, GANAB, SSNA1, LSMEM2,
BMF-AS1, CD68, ANAPC2, EFNA2, CATSPERZ, EFEMP2, MMP24OS, TPX2, SNORA71D, KPNB1, COL1A1, CATSPERH, IK, VPS51, IQCN, SNORA67, SNHG3, MYH9, UBALD2, RCC1, JUND, SLC25A22, PRR13, LINC02489, SNORD10,
CSRNP1, NDUFA2, INSIG1, IRF4, MIR3188, DAZAP1, MIR3655, H4C1, PCBP2-OT1, UBXN1, SNORD96A, MPDU1, PANO1, BRMS1, SLC20A1, SMIM29, CDK5RAP3, CCDC142, FBLN2, PFAS, SNORA48, POLR2L, TTC31, SH2B3, GDF15,
CTC1, CLDN9, TSPAN4, DLG4, H3C1, CLDN6, KRT15, TLX2, TNFRSF12A, AHNAK, RAB26, NXT1, ALDOA, ESRRA, SNORD95, KRT19, THOC6, EIF4A1, HCFC1R1, ZBTB35, SYVN1, MPND, STAP2, RN7SKP239, SCYL1,
SLC25A11, RPS16, PRR34, TILAM, HES7, H2BC6, MIRLET7BHG, MIR3189, PRR34-AS1, RNF167, SUPT5H, MIR1244-1, C11orf68, B4GAT1, DRAP1, PTMA, MIR6510, LINC00963, GREP1, POLD4, SNORA71C, CSNK1D, H2BC5, H2BC8, LINC01970,
LINC00899, H2AC8, PLAU, SPAG7, ZMIZ1, GADD45B, SYNGR2, LASP1, PNPO, MRPL53, SPHK2, SP2-AS1, MIR8085, SNORD30, RPL18, SNORD28, SNORD22, CIMIP2A, OSR2, SACK1E, CDT1, SNORD27, NINJ1, H1-4, H1-1,
SNORD26, SNORD25, SNHG1, KIF22, SLC3A2, MAT2A, GAMT, MKNK2, E2F2, MIR6749, DDA1, MIR6747, RNU6-993P, HNRNPA1, CFL1, SEMA4B, CBX5, STK3, ZMIZ1-AS1, PKMYT1, NPB, SOX15, RN7SL346P, ABHD8, LRTOMT,
LINC01431, FAM174B, FBXL18, SNORA71A, NUMA1, MIR3165, ALOXE3, ACADVL, BMF, EEF1G, IL11, MIR6864, SFTPC, MIR4754, RPS5, LGI3, H2BC3, HSPA8, ZMYND8, NDST1-AS1, ZFP36L2, NDST1, MIR6865, HRCT1, SPAAR,
BORCS6, FADS1, TMEM190, IRF2BP2, CXXC5-AS1, LINC01126, MCL1, SERTAD1, CCDC106, ANXA2, MIR23A, DCAF11, NCAPH2, NRL, FLYWCH2, CXXC5, MIR27A, EIF1, EHF, GPRC5A, ZNF581, RNF225, ZNF580, MIR24-2, DUSP28,
FBXO24, RNPEPL1, ZFPL1, WDR74, RNU2-2, BTBD2, CDCA5, CCR7, RACK1, CEND1, ZC3H10, IL40, ESYT1, STPG3, MIR6883, RPL41, LMF2, TBX3, H3C3, RNU6-1238P, H4C11, ADAMTSL4-AS1, SNORD14C, H3C6, IKBKG,
NUDT18, RPL26, FERMT3, MIR3180-5, NHERF2, SNORD14D, HSP90AB1, ZNF837, MUS81, ATN1, H2BC14, LAMB3, STPG3-AS1, H2AC14, BEST4, IER5, PKD1, MOGS, LRCH4, APRT, SNORA71B, DUSP1, PKM, H4C12, HDDC3,
KRT13, SNORD14E, MIR4648, RN7SL636P, ACTG1, ECH1, PA2G4, SAP25, RASSF3, NELFB, COX5A, STX5, MIR6787, CCDC33, BMP1, RPS15, TBP, PDLIM2, LIF-AS1, SPACA4, MYEOV, GARIN5B, RNU6-118P, NXF1, ANKMY1,
PLB1, ENTPD2, LINC01303, RNASE11, TK1, COL2A1, LINC02560, LTO1, LIF, AFMID, UNC45A, PBXIP1, PFDN1, HIC1, C8orf58, KRABD2, EPHA2, SOCS3, MDS2, PSMB1, METTL27, HM13, MIR6822, RN7SL600P, DCST2,
DCST1, FSCN2, DQX1, NPDC1, HS1BP3-IT1, MRPL34, PLXNB2, SERINC2, PRELID3A, SLC2A4, B3GAT3, NANOS3, SOX12, GZF1, TUT1, IFFO1, ZNF584, MYC, LRRN4CL, RNU5E-6P, SMG9, IFRD2, LTBR, H3C10, HNRNPF,
TRMT112, PRDX5, TMEM238, PCK2, RAB44, AP4M1, RN7SL219P, ZNF503, G0S2, OLMALINC, MIR191, MCM7, NDUFAF3, MIR425, CCND1, NPW, ZNF598, ZNF503-AS2, GUCD1, SNRPD3, RN7SL473P, CASC11, SLC16A3, RPL28, DALRD3,
PPP1R27, H2BC15, CD274, PER1, GASAL1, CAMK2G, MIR212, FAM3A, EML3, RN7SL236P, PHF12, H2AC15, MIR132, PCOLCE, KRT7, HTRA2, SENP3-EIF4A1, H2AC13, FTL, PAQR4, ROM1, PGS1, H1-3, MIR4516, NIBAN2,
CSAD, P2RY11, ZNF740, SAPCD2, GP1BA, H2BC13, SSTR5-AS1, SSTR5, SMIM3, CFAP69, AUP1, TMC6, PIPOX, FOXK1, C3orf52, HOXB-AS3, MAP1LC3B, SYCE3, CCDC97, EIF3G, LINC01353, RPL13A, PCOLCE-AS1, PPP4C, TOB2,
FUT7, POLR2E, U2AF2, ZNF784, MIR4647, TMC8, SP100, ABCA2, SYNGR3, NOXO1, GFER, ARHGAP45, KLF6, PABPC1, MIR106B, TBL3, SNORD32A, SERTAD3, FLYWCH1, MIR93, OR6S1, HERPUD1, MIR6514, MIR25, SNORD83B,
FOXO3, COX4I2, SNORD33, SENP3, TMEM223, APOLD1, ST3GAL1, RNF151, SULT2B1, SNORD34, SAE1, SNORD35A, CCAR2, SLC25A37, AP5S1, SNORA78, HOXB2, FAAP100, IRF1, SNHG9, DBN1, KRT7-AS, RPS2, CYTH4, AP3D1,
NKILA, ZC3H4, MCRIP1, MIR6797, GGT1, DOT1L, APC2, MIR6784, LINC01775, SNORD105B, SNORD83A, LINC02908, MTA2, CARD19, MIR6805, MIR6088, CD7, S100A2, RNU7-129P, TRIO, LINC01730, PDE4C, PMEPA1, FBRS, HES1,
LINC00482, LINC02453, STRA6, HOXB-AS1, CD79A, HOXB-AS2, TSC2, ZNF335, H4C6, SNORD38A, LFNG, ZCCHC3, MIR6748, OVCA2, KRT86, LINC00881, CISTR, TBC1D10C, NTHL1, WBP1, SNORA64, SNORD65, SCNN1A, LINC01342, MIR548C,
MIR4736, GPRIN2, LINC01270, MIR4505, S100A5, CAPNS1, TMPO, LINC02399, SNORA10, SNORD46, GRINA, PTPN1, LRRC25, MIEN1, MAN1B1-DT, RUSC2, MIR5192, G6PD, LINC02324, UAP1L1, MIR4738, S100A4, S100A3, UNK, MAN1B1,
TNIP1, SNORD49A, PLEKHG6, FBXO31, SNORD55, TMPO-AS1, KCNK7, S100A6, TMEM179B, COX6B2, SNORD43, SNORD49B, RPS11, RARA, SNORD3J, H4C9, PRMT2IP, SNORD105, CEP95, SRCAP, FITM1, CBX8, CTSD, IMPDH2, H2AC11,
RPS8, ELF3-AS1, NFE2, LRRC75B, H3-3B, MIR142, H2BC11, COPZ1, FADS2, SNHG29, ARHGEF1, H2BC12, RNA5SP478, WFDC3, DNTTIP1, VAMP2, HSD17B1, TMEM258, LINC02028, H2AC12, MIR4728, USHBP1, CSRP1, BICDL2, CYP24A1,
WDR55, SLC1A5, FEN1, SNORD35B, CDC42EP1, EEF1A1, PTPN23, MIR611, COPS6, PCBP1, MIR1288, MIR3143, BEST2, YWHAQ, TGM2, SETDB1, RPL3, SLC35B2, MIR7845, EPHB4, RNU7-45P, KRT18, KCNN4, FLT3LG, H4C7,
ACTN1, PXDN, TMEM129, ANKLE1, ACTN1-DT, TACC3, PRMT9, RNU6-416P, TNS3, PPAN, H2BC9, ERGIC1, PPAN-P2RY11, GRB7, H3C7, NDUFS7, CTDSP2, CARINH, LINC00592, PRR14, LINC02874, TSPOAP1, IMP3, HBEGF, SLC12A9,
KLF7, DDX5, MIR5047, BAG3, PTK2, LINC01629, SNX33, CDC42EP2, ELL, LINC02332, C1S, H2BC10, TGFBI, HOXA10-AS, NAA80, MIR3064, CDC20, HYAL3, MPV17L2, TNFSF13, H3C8, CD74, MIR196B, RELT, C20orf144,
SLC12A9-AS1, PLGRKT, MAPK13, KRT8, MIEF1, NAGLU, HOXA7, RCCD1, CDH1, KREMEN2, NDUFB10, SYT7, ADGRE5, H2AC6, RALGAPB, WDR90, ATP8B1, METRN, RNU6-1043P, H2AC17, ELF3, H3C12, H2BC17, SNORA65, RNASE4,
ERBB3, ANG, ZNF77, SLC25A25-AS1, H2BC4, ARID2, ACTL10, RNU7-124P, ZNF213-AS1, UPP1, NSUN6, DHRS3, H4C8, WDR6, BCKDK, JMJD8, SNORA50C, ARL5B, SNORD104, SNHG25, TMEM151A, LGALS2, INO80B-WBP1, KRT36, INO80B,
ZC3H12A, MIR150, LITATS1, RN7SL392P, MIR554, SEPTIN1, SECTM1, CHD3, ERF, GATD1, RPL23, RNF222, LINC01742, LINC01619, PSME1, TRIM35, JDP2, PTK2B, WNT7B, ITGB7, NEDD8, GMPR2, SNORD36C, RPL12, NEDD8-MDP1,
CCDC88B, AFF1, RPS19, SNORD36A, GPX4, LRSAM1, SNORD36B, PRCD, AGFG2, SH2D4A, POLG2, SNORD24, MIR6734, ZNF771, DDX47, SNHG26, STUB1, NAA38, RPL7A, DBP, FBXL16, MED22, ANTKMT, ACY1, ABHD14B,
KAT8, FAM131A, WDR24, HOXA3, TRIP6, ZNF48, SCARB1, H1-2, LMNB2, BTG1, TBC1D22A, SLC37A2, TMEM107, SNORD93, UBE2V1, CRIP1, TEDC1, CALML3-AS1, TMEM44-AS1, YBX2, MIR6757, RPL10A, HOXB1, RNA5SP429, TNFAIP1,
RN7SL277P, IFT20, SERPINB1, ZBTB7A, HOXA6, RAB3A, CCDC117, OSM, SH2B1, LINC02029, DPP4, TUFM, MIR7111, MIR6875, SNORA21, ABHD14A-ACY1, COASY, RNA5SP473, RHBDL1, RHOT2, HOXA9, PSD, HOTAIR, VPS37B, ELOVL1,
RARA-AS1, SLBP, SRP14-DT, MIR7155, MYL11, MYL6B, MRPL39, SERPINB6, FMOD, FBXL15, PADI3, PEDS1-UBE2V1, SRP14, TSPAN1, PEDS1, C20orf96, PCBP4, MIR5787, GSK3A, NUAK2, SNORD66, TINF2, CARNS1, HOXC11, TMEM184A,
RN7SL215P, NR1D1, ZNF497, LINC00880, TBC1D10B, PRX, NRSN2, TTC6, RPL3L, NAE1, FOXA1, RNU7-26P, SURF2, TSPOAP1-AS1, TNRC18, MIR193A, VKORC1, PGP, SURF1, SUPT4H1, CD9, SLC7A6, MIR6732, BRICD5, DENND6B,
LNPEP, LINC00398, RNY4P16, TMEM91, ANKRD63, SNAPIN, ZNF703, RN7SL750P, PRSS22, LINC02869, HMGN1, SLC2A1-DT, RNU6ATAC7P, ZNF213, H4C13, H3C11, NRSN2-AS1, SLC2A1, ARHGEF17, ANGPTL6, PTP4A2, UACA, KCNIP3, TRIM8, SNORD12,
TRAC, NADK, ZBTB20, PLXDC1, CCNL1, SNORD12B, GPN1, ETS2, H1-5, SULT1C2, CFLAR, CTCF, CCDC121, AMIGO2, SGCA, CDKN1B, SNORD118, CFAP45, ARID3A, MIR4259, KANK4, MIR181C, MTERF4, CRISPLD2, SLCO4A1,
FOSL2, ABHD14A, IDH1-AS1, ACTN4, CCNL2, MIR181D, LINC01004, MIR4721, EMC9, PCED1B, MIR6124, TXNDC11, MRPS23, H2AC16, LINC00184, TUFT1, SNORA21B, MLEC, PDP2, RN7SL470P, OCEL1, BAX, CASKIN1, HOXB13, GYS1,
SLC38A2, SNORD12C, GGA1, EIF5A, RUVBL2, ARRB2, DPH1, BABAM1, KMT2E, ZNF3, CALML3, TRAJ1, YIF1A, HOXA5, KMT2E-AS1, AMHR2, C1QTNF8, GNAI2, ZNF672, ZNFX1, LINC00974, HDHD5-AS1, RN7SL356P, SH3TC1, DCST1-AS1,
HNRNPL, MOSPD3, MYL6, PCYT2, MYOSLID, LINC00677, MIR4645, AURKAIP1, MIR4669, PPP1R13L, DUSP22, ZFAS1, PLA2G15, POLR1G, MIR3185, HOXC10, PTGES2, SCD, TRAJ2, RPS10P7, MPRIP, GPS2, ATG16L2, MIR1245A, TNFAIP2,
CNPY4, PTGES2-DT, BCOR, EXOC3L4, MIR1208, JUP, CREB3L4, MNT, GGCX, VAMP8, DPF2, GBE1, DPP9, LAMTOR1, LINC00840, HOXC-AS3, MIR7703, TLE3, POLDIP2, VMA12, MIR6737, PDLIM4, CCDC57, TUBB1, NACC1,
TAF6, PEX12, AMN1, SLC39A1, GOLPH3, ACTB, TRAJ3, E4F1, ATP5F1E, SLC38A10, ANO8, EIF4G1, TRAPPC3, NECAB3, TOR4A, GTPBP3, COL7A1, PRAC2, LINC01348, IRS1, MAP7D1, LAMA5, PPCDC, WSB2, GATA2-AS1,
CXCR5, TRMT1, F12, AMPD3, TNS2, PELP1, RPL10, HSD11B1, PPTC7, GPR132, AP2B1, TRAJ4, LINC01605, FIMP1, SMAD3, MRPL2, PRAC1, MIR6740, DOC2A, CRTC2, DEAF1, RNA5SP137, CFAP20, CRIP2, FCGRT,
TRIM47, MRPL24, RNU5D-1, HOXA10, AAAS, TNFRSF6B, SNORA70, FBLIM1, CTSZ, TGFB1, ZG16, HAGHL, CCDC78, RASSF5, RN7SL125P, HDHD5, LINC02474, CAPN10-DT, PPP1R37, CAPN10, MIR378G, MIR646HG, CERK, ABLIM3, PRCC,
MRI1, SNORA30, IKBKE-AS1, RNU6ATAC38P, GATA2, PTEN, MRPL12, ERICD, RNF31, BCL6, ZNF865, ADM, TRAJ5, DYNLT1, SLC25A10, MTF1, PITPNM1, CHTOP, TINAGL1, EMD, HEG1, RARRES1, RSAD1, NHERF1, MYCL,
MFSD1, MIR3615, LINC02298, C10orf55, MLX, FAF1, MLST8, KLLN, GEMIN7-AS1, RN7SL657P, PPP1CA, LGALS4, NFKB2, PHLDB1, SRRT, NTMT1, RN7SL619P, PGAP3, RGS1, STK11, UGT1A1, CDKN2C, AGO2, MIR200B, SH3PXD2A,
MAF1, ARHGEF28, PSME2, SOX4, NUDT8, TRAJ6, STARD3, PLEKHN1, KIF2C, GLS, CCDC107, SNORD2, IGFBP7, MIR4257, TRIB3, MGAT1, CDK2AP2, MAILR, PHF19, IGFBP7-AS1, LIMD2, SNORA80C, TMEM97, LINC02912, ZNF76,
MIR1248, SNORA81, COL3A1, MIR4723
